Organism: Caenorhabditis elegans
Source: Alliance of Genome Resources disease annotations
Evidence codes: IEA electronic annotation

Associated genes (6):
- cox-18 (Cytochrome OXidase assembly protein): implicated via orthology, IEA based on COX18 (Hsa)
- dars-2 (Aminoacyl-transfer RNA synthetases class-II family profile domain-containing protein): implicated via orthology, IEA based on DARS2 (Hsa)
- fzo-1 (Transmembrane GTPase fzo-1): implicated via orthology, IEA based on MFN2 (Hsa), Marf (Dme), mfn2 (Dre)
- gars-1 (Glycine--tRNA ligase): implicated via orthology, IEA based on GlyRS (Dme), gars1 (Dre)
- insc-1 (Protein inscuteable homologue C-terminal domain-containing protein): implicated via orthology, IEA based on INSC (Hsa), insc (Dme)
- rab-7 (Ras-related protein Rab-7a): implicated via orthology, IEA based on RAB7A (Hsa), Rab7 (Dme)

Further genes annotated to more specific terms (33):
K09E4.4, T18D3.9, ocr-4, mars-1, eri-7, osm-9, ifb-2, eat-6, F35A5.1, F21D5.5, lmn-1, dhc-1, ogdh-2, ifa-1, unc-104, hsp-25, ZK1128.7, aars-2, cdc-48.1, cdc-48.2, hsp-12.1, Y106G6D.5, hsp-43, ifc-1, hars-1,
nep-2, ifa-3, morc-1, jph-1, hsp-12.2, mua-6, ncl-1, hsp-17

Disease: Charcot-Marie-Tooth disease type 2
A Charcot-Marie-Tooth disease characterized by abnormalities in the axon of the peripheral nerve cell.
Identifier: DOID:0050539
Synonyms: Charcot-Marie-Tooth disease, type II; Charcot-Marie-Tooth, type 2; hereditary motor and sensory neuropathy Guadalajara neuronal type; hereditary motor and sensory neuropathy Okinawa type; hereditary motor and sensory neuropathy type 2; hereditary motor and sensory neuropathy type II
Parent terms: is a Charcot-Marie-Tooth disease
Child terms with annotated genes: Charcot-Marie-Tooth disease type 2B1 (6); Charcot-Marie-Tooth disease type 2B (1); Charcot-Marie-Tooth disease axonal type 2T (1); Charcot-Marie-Tooth disease type 2R (1); Charcot-Marie-Tooth disease, axonal type 2W (1); Charcot-Marie-Tooth disease axonal type 2F (4); Charcot-Marie-Tooth disease type 2D (1); Charcot-Marie-Tooth disease type 2E (4); Charcot-Marie-Tooth disease axonal type 2K (1); Charcot-Marie-Tooth disease type 2Y (2); Charcot-Marie-Tooth disease axonal type 2Q (1); Charcot-Marie-Tooth disease axonal type 2S (2); Charcot-Marie-Tooth disease axonal type 2U (1); Charcot-Marie-Tooth disease axonal type 2L (5); Charcot-Marie-Tooth disease axonal type 2O (1); Charcot-Marie-Tooth disease axonal type 2N (1); Charcot-Marie-Tooth disease axonal type 2V (1); Charcot-Marie-Tooth disease type 2B2 (1); Charcot-Marie-Tooth disease axonal type 2CC (1); Charcot-Marie-Tooth disease axonal type 2Z (1); Charcot-Marie-Tooth disease axonal type 2C (2); autosomal dominant distal hereditary motor neuronopathy 2 (6); Charcot-Marie-Tooth disease type 2DD (1); Charcot-Marie-Tooth disease type 2EE (1); Charcot-Marie-Tooth Disease, Type 2A (2)
